Organism: Homo sapiens
Source: Enrichr library BioPlex 2017
Set type: proteins that physically interact with the named protein or belong to its complex
Resource: http://bioplex.hms.harvard.edu/

Genes (42):
AAK1, ALB, ANKRD26, AP2A1, AP2M1, AP2S1, BMP2K, CALCOCO1, CBY1, CCDC6, CDK5RAP2, CEP164, CEP250, CLINT1, CREBZF, CROCC, GCC1, GOLGA4, GOPC, GPS2, HIP1R, HOOK3, JUN, JUND, KIF7,
KIFC1, LSR, MSANTD4, PHLDB3, PICALM, PPP4R1, PSMC5, REPS1, REPS2, RUFY1, RUNDC3A, SAPCD2, SEPTIN10, SKI, SLC25A41, STAMBP, TFPT

Gene set: RALBP1
